Relations of Homo sapiens NOL11 in curated interaction databases, through Pathway Commons

NOL11 interacts with ACE2 (BioGRID) [PMID 36057605]; ACSBG1 (BioGRID) [PMID 33961781]; APEX1 (BioGRID) [PMID 34079125]; APP (BioGRID) [PMID 21832049]; ARHGAP24 (BioGRID) [PMID 36168627]; ARSI (IntAct/BioGRID) [PMID 28514442, 33961781]; BIRC3 (BioGRID) [PMID 30948266]; BRCA1 (BioGRID) [PMID 25184681, 26831064]; BRD4 (BioGRID) [PMID 32416067]; C1D (IntAct/BioGRID) [PMID 28514442, 33961781]; CD70 (IntAct/BioGRID) [PMID 28514442, 33961781]; CD80 (BioGRID) [PMID 33961781]; CDKN3 (BioGRID) [PMID 33961781]; CEP164 (IntAct/BioGRID) [PMID 26638075]; CHCHD1 (BioGRID) [PMID 32877691]; CHMP4C (BioGRID) [PMID 31586073]; CIAO1 (BioGRID) [PMID 37689310]; CIT (BioGRID) [PMID 31586073]; CUL7 (BioGRID) [PMID 24711643]; DCPS (BioGRID) [PMID 29478914]; DDRGK1 (BioGRID) [PMID 32807901]; DDX23 (BioGRID) [PMID 34079125]; DDX41 (IntAct) [PMID 25920683]; DNAJA1 (BioGRID) [PMID 35271311]; DNAJC9 (BioGRID) [PMID 33957083].
NOL11 interacts with DOCK5 (IntAct/BioGRID) [PMID 28514442, 33961781]; DOT1L (BioGRID) [PMID 35850772]; EED (BioGRID) [PMID 24457600]; ESR1 (IntAct/BioGRID) [PMID 31527615]; ESR2 (BioGRID) [PMID 29509190]; EXOSC5 (BioGRID) [PMID 33961781]; FBL (IntAct/BioGRID) [PMID 22916032, 26186194, 33961781, 34079125]; FBXL19 (BioGRID) [PMID 33961781]; FBXW11 (BioGRID) [PMID 25515538]; FOXA1 (BioGRID) [PMID 27926873]; GNB1 (IntAct/BioGRID) [PMID 21988832]; GOLGA4 (IntAct/BioGRID) [PMID 26186194, 28514442, 33961781]; GOLGA7 (BioGRID) [PMID 33961781]; H2BC10 (BioGRID) [PMID 34079125]; H2BC4 (BioGRID) [PMID 34079125]; H2BC6 (BioGRID) [PMID 34079125]; H2BC7 (BioGRID) [PMID 34079125]; H2BC8 (BioGRID) [PMID 34079125]; H4C1 (BioGRID) [PMID 30804502]; H4C11 (BioGRID) [PMID 30804502]; H4C12 (BioGRID) [PMID 30804502]; H4C13 (BioGRID) [PMID 30804502]; H4C14 (BioGRID) [PMID 30804502]; H4C15 (BioGRID) [PMID 30804502]; H4C16 (BioGRID) [PMID 30804502].
NOL11 interacts with H4C2 (BioGRID) [PMID 30804502]; H4C3 (BioGRID) [PMID 30804502]; H4C4 (BioGRID) [PMID 30804502]; H4C5 (BioGRID) [PMID 30804502]; H4C6 (BioGRID) [PMID 30804502]; H4C8 (BioGRID) [PMID 30804502]; H4C9 (BioGRID) [PMID 30804502]; HEATR1 (BioGRID) [PMID 35271311]; HLA-DPB1 (BioGRID) [PMID 33961781]; HNRNPF (BioGRID) [PMID 22939629]; IFI16 (IntAct/BioGRID) [PMID 25665578, 25693804]; JUN (IntAct) [PMID 25609649]; KIF14 (BioGRID) [PMID 31586073]; KIF23 (BioGRID) [PMID 31586073]; KLHL20 (BioGRID) [PMID 33961781]; KLHL34 (BioGRID) [PMID 33961781]; LGALS9 (BioGRID) [PMID 31995728]; MAD2L1 (BioGRID) [PMID 33961781]; MARK3 (IntAct) [PMID 16169070]; MEN1 (BioGRID) [PMID 35850772]; MIF (BioGRID) [PMID 35271311]; MNDA (IntAct/BioGRID) [PMID 25665578]; MPHOSPH6 (BioGRID) [PMID 33961781]; MYC (IntAct/BioGRID) [PMID 17353931, 29467282, 30415952, 36424410]; NFKBIL1 (BioGRID) [PMID 33961781].
NOL11 interacts with NIFK (BioGRID) [PMID 34079125]; NLE1 (BioGRID) [PMID 37689310]; NOL7 (IntAct/BioGRID) [PMID 28514442, 33961781]; NOP56 (BioGRID) [PMID 34079125]; NR2C2 (BioGRID) [PMID 30463901]; NUP43 (BioGRID) [PMID 37689310]; NUP50 (BioGRID) [PMID 34079125]; NUPR1 (BioGRID) [PMID 32780723]; OBSL1 (BioGRID) [PMID 24711643]; PAGE1 (BioGRID) [PMID 33961781]; PARP1 (BioGRID) [PMID 34079125]; PCM1 (IntAct/BioGRID) [PMID 26638075]; PIK3CB (BioGRID) [PMID 33961781]; PLEKHA4 (BioGRID) [PMID 31091453]; POLR1G (BioGRID) [PMID 34079125]; PRAME (BioGRID) [PMID 26186194, 33961781]; PRC1 (BioGRID) [PMID 31586073]; PRKAA1 (BioGRID) [PMID 36736316]; PRKAA2 (BioGRID) [PMID 36736316]; RAF1 (BioGRID) [PMID 36244648]; RBM4B (BioGRID) [PMID 33961781]; RET (BioGRID) [PMID 26638075]; RNF2 (BioGRID) [PMID 24457600]; RNF4 (BioGRID) [PMID 29180619]; RPL31 (BioGRID) [PMID 34079125].
NOL11 interacts with RPS6 (BioGRID) [PMID 34079125]; RRP1B (IntAct) [PMID 20926688]; RRP9 (BioGRID) [PMID 33961781]; RTN1 (BioGRID) [PMID 33961781]; SIRT7 (BioGRID) [PMID 22586326]; SNIP1 (BioGRID) [PMID 30404004]; SNRNP40 (BioGRID) [PMID 37689310]; SOX2 (BioGRID) [PMID 34732716]; STAU1 (BioGRID) [PMID 29395067, 30948266, 36232890]; STIP1 (BioGRID) [PMID 33239621]; TECTB (BioGRID) [PMID 33961781]; TERF2IP (BioGRID) [PMID 34079125]; THBS3 (BioGRID) [PMID 26186194]; TPST2 (BioGRID) [PMID 33961781]; TRIM28 (BioGRID) [PMID 29955894]; TRIM67 (BioGRID) [PMID 36215168]; UTP15 (BioGRID) [PMID 26344197, 35271311]; UTP4 (IntAct/BioGRID) [PMID 22916032, 28514442, 33961781, 34079125, 35271311]; VAPA (IntAct/BioGRID) [PMID 28514442, 33961781]; VAPB (BioGRID) [PMID 26186194, 33961781]; WDR43 (BioGRID) [PMID 33961781, 35271311]; WDR5 (BioGRID) [PMID 33022573]; WDR75 (BioGRID) [PMID 35271311]; XRCC6 (BioGRID) [PMID 30585729]; XRN2 (BioGRID) [PMID 29395067].
NOL11 interacts with ZNF330 (BioGRID) [PMID 34079125]; ZRANB1 (BioGRID) [PMID 35944360].
NOL11 is in a complex with HEATR1 (IntAct) [PMID 14681455, 22916032, 34516797, 35441050]; UTP15 (IntAct) [PMID 14681455, 22916032, 34516797, 35441050]; UTP4 (IntAct) [PMID 14681455, 22916032, 34516797, 35441050]; WDR43 (IntAct) [PMID 14681455, 22916032, 34516797, 35441050]; WDR75 (IntAct) [PMID 14681455, 22916032, 34516797, 35441050].